Curated Gene Ontology annotations of one organism
Evidence codes: ISS sequence or structural similarity

nucleosome assembly (biological process, GO:0006334)
- His4 (Histone H4): involved in, ISS

DNA binding (molecular function, GO:0003677)
- His4: enables, ISS

protein-containing complex binding (molecular function, GO:0044877)
- P21897 (Histone H2B): enables, ISS (has input NuA4 histone acetyltransferase complex)

nucleosome (cellular component, GO:0000786)
- His4: part of, ISS

Organism: Chironomus thummi thummi
